Disease: postaxial acrofacial dysostosis
Species: Rattus norvegicus
Database: Rat Genome Database disease ontology annotations
Description: A syndrome characterized by severe micrognathia, cleft lip and/or palate, hypoplasia or aplasia of the postaxial elements of the limbs, coloboma of the eyelids, cup-shaped ears, and supernumerary nipples that has material basis in homozygous or compound heterozygous mutation in DHODH on 16q22.2.
Identifier: DOID:0111259
Synonyms: acrofacial dysostosis, Genee-Wiedmann type; DHODH-RELATED CONDITION; Genee-Wiedemann acrofacial dysostosis; Genee-Wiedemann syndrome; mandibulfacial dysostosis with postaxial limb anomalies; Miller syndrome
Parent terms: is a autosomal recessive disease; is a syndrome; is a Micrognathism; is a Congenital Limb Deformities; is a Multiple Abnormalities; is a Mandibulofacial Dysostosis
Evidence codes: ISO sequence orthology

Genes annotated directly (1):
- Dhodh (dihydroorotate dehydrogenase): ISO from CTD; ISO from OMIM; ISO from ClinVar PMID:19915526
